Curated Gene Ontology annotations of one organism
Evidence codes: IDA direct assay

defense response to Gram-negative bacterium (biological process, GO:0050829)
- P84782 (Napin-like polypeptide): involved in, IDA PMID:15485558

defense response to Gram-positive bacterium (biological process, GO:0050830)
- P84782: involved in, IDA PMID:15485558

negative regulation of cell population proliferation (biological process, GO:0008285)
- P84782: involved in, IDA PMID:15485558

serine-type endopeptidase inhibitor activity (molecular function, GO:0004867)
- P84782: enables, IDA PMID:15485558

Organism: Brassica oleracea var. alboglabra
